Organism: Gallus gallus
Source: Gene Ontology annotations
Aspect: biological process
Evidence codes: IEA electronic annotation

Genes annotated directly (1):
- ADGRG6 (adhesion G protein-coupled receptor G6): involved in, IEA

Further genes annotated to more specific terms (14):
- MAPK3 (mitogen-activated protein kinase 3)
- CNTNAP1 (contactin associated protein 1)
- SIRT2 (sirtuin 2)
- GRB2 (growth factor receptor bound protein 2)
- RAF1 (Raf-1 proto-oncogene, serine/threonine kinase)
- MPP5 (membrane palmitoylated protein 5)
- ERBB2 (erb-b2 receptor tyrosine kinase 2)
- MYOC (myocilin)
- ERBB3 (erb-b2 receptor tyrosine kinase 3)
- A0A8V0YVX2
- HRAS (HRas proto-oncogene, GTPase)
- NDRG1 (N-myc downstream regulated 1)
- ARHGEF10 (Rho guanine nucleotide exchange factor 10)
- MAP2K1 (mitogen-activated protein kinase kinase 1)

GO term: Schwann cell differentiation
The process in which a relatively unspecialized cell acquires the specialized features of a Schwann cell. Schwann cells are found in the peripheral nervous system, where they insulate neurons and axons, and regulate the environment in which neurons function.
Identifier: GO:0014037
Parent terms: is a glial cell differentiation; part of peripheral nervous system development
Child terms with annotated genes: Schwann cell development (15)
